Gene set: PMC6074871 F1
Species: Homo sapiens
Database: Enrichr library PFOCR Pathways 2023
Study: PMC6074871
Set type: genes read from a pathway figure of a published paper
Resource: https://pfocr.wikipathways.org/

Genes (9):
SQLE, PCSK9, ABCA1, CYP17A1, LDLR, SOAT1, HMGCR, SREBF2, SCARB1
